GO term: spot adherens junction
Species: Mus musculus
Database: Gene Ontology annotations
Description: A small cell-cell adherens junction assembled during the cellularization stage of insect embyrogenesis; spot adherens junctions later fuse to form the zonula adherens.
Identifier: GO:0005914
Synonyms: punctum adherens
Parent terms: is a adherens junction
Aspect: cellular component
Evidence codes: IEA electronic annotation; ISO sequence orthology; ISS sequence or structural similarity; TAS traceable author statement

Genes annotated directly (3):
- Dsg3 (desmoglein 3): located in, TAS PMID:10949543
- Pgm5 (phosphoglucomutase 5): located in, IEA; ISO
- Pkp3 (plakophilin 3): located in, ISS PMID:10381383
